ferroxidase activity
Arabidopsis thaliana, Gene Ontology annotations

Catalysis of the reaction: 4 Fe2+ + 4 H+ + O2 = 4 Fe3+ + 2 H2O.

Identifier: GO:0004322
Parent terms: is a oxidoreductase activity, acting on metal ions, oxygen as acceptor
Aspect: molecular function
Evidence codes: IDA direct assay; IEA electronic annotation

Genes annotated directly (1):
- LPR2 (Cupredoxin superfamily protein): enables, IDA PMID:35091578

Genes annotated directly: enables, IEA (6):
AT3G61010, FER1, FER2, FER3, FER4, FH
